GO term: myeloid dendritic cell chemotaxis
Species: Canis lupus familiaris
Database: Gene Ontology annotations
Description: The movement of a myeloid dendritic cell in response to an external stimulus.
Identifier: GO:0002408
Parent terms: is a dendritic cell chemotaxis; is a myeloid leukocyte migration
Aspect: biological process
Evidence codes: IEA electronic annotation

Genes annotated directly (2):
- CCL19 (C-C motif chemokine ligand 19): involved in, IEA
- CCR7 (C-C motif chemokine receptor 7): involved in, IEA
